Organism: Homo sapiens
Source: Gene Ontology annotations
Aspect: biological process
Evidence codes: IEA electronic annotation; TAS traceable author statement

Genes annotated directly (3):
- CD209 (CD209 molecule): involved in, TAS PMID:11337487; IEA
- CLEC4M (C-type lectin domain family 4 member M): involved in, TAS PMID:11337487; IEA
- NMT2 (N-myristoyltransferase 2): involved in, TAS

Further genes annotated to more specific terms (2):
- KPNA6 (karyopherin subunit alpha 6)
- KPNA2 (karyopherin subunit alpha 2)

GO term: intracellular transport of virus
The directed movement of a virus, or part of a virus, within the host cell.
Identifier: GO:0075733
Synonyms: egress of virus within host cell; intracellular transport of viral material; movement of virus within host cell; viral genome transport in host cell
Parent terms: is a biological process involved in symbiotic interaction; is a transport of virus; part of viral life cycle
Child terms with annotated genes: viral penetration into host nucleus (2)
